Organism: Homo sapiens
Source: miEAA, HMDD precursor

microRNAs (1):
hsa-mir-155

microRNA set: Intraductal Papillary Mucinous Neoplasms
